Organism: Danio rerio
Source: Alliance of Genome Resources disease annotations
Evidence codes: IEA electronic annotation

Associated genes (1):
- nup188 (nucleoporin 188): implicated via orthology, IEA based on NUP188 (Hsa)

Disease: Sandestig-Stefanova syndrome
A syndrome that is characterized by microcephaly, trigonocephaly, congenital cataracts, microphthalmia, facial findings, camptodactyly, periventricular white matter loss, thin corpus callosum, delayed myelination, and poor prognosis and that has material basis in homozygous mutation in the NUP188 gene on chromosome 9q34.
Identifier: DOID:0081272
Synonyms: SANDSTEF
Parent terms: is a autosomal recessive disease; is a syndrome; is a Congenital, Hereditary, and Neonatal Diseases and Abnormalities
